Set: CD4+ Central Memory T 1 CL0000897
Species: Homo sapiens
Database: Enrichr library Azimuth Cell Types 2021
Set type: marker genes of a cell type
Resource: https://azimuth.hubmapconsortium.org/

Genes (10):
- AP3M2 (adaptor related protein complex 3 subunit mu 2)
- CD4 (CD4 molecule)
- FYB1 (FYN binding protein 1)
- IL7R (interleukin 7 receptor)
- LIMS1 (LIM zinc finger domain containing 1)
- LTB (lymphotoxin beta)
- MAL (mal, T cell differentiation protein (MAL blood group))
- TMSB4X (thymosin beta 4 X-linked)
- TRAC (T cell receptor alpha constant)
- TSHZ2 (teashirt zinc finger homeobox 2)
